regulation of cellular ph
Homo sapiens, Harmonizome dataset GO Biological Process Annotations 2015

Any process involved in the maintenance of an internal equilibrium of hydrogen ions (protons) within a cell or between a cell and its external environment. (Gene Ontology, GO_0030641)

Link: http://amigo.geneontology.org/amigo/term/GO:0030641
Set type: biological process

Genes (44):
FASLG, SLC4A4, SLC4A2, CA2, TTPA, ATP6V0E2, ATP5F1B, RAB20, SLC4A11, SLC11A1, SLC26A6, CLN5, SLC9A1, AQP11, SLC4A9, RAB39A, SLC26A3, ATP6V1H, CHP1, SLC4A8, ATP6V0A1, CFTR, ATP6V0E1, NOX1, ATP6V0A2,
SLC4A3, RAB38, SLC4A1, RAB7A, SLC9A8, SLC4A10, SLC4A7, PPT1, ATP6V0A4, CLCN3, TCIRG1, ATP1A4, MAFG, CLN6, SLAMF8, TMEM165, SLC4A5, CLIC4, CLN3
